Organism: Homo sapiens
Source: TFLink, small- and large-scale evidence (part 2 of 5)

Targets, continued:
CTPS1, CTPS2, CTR9, CTRC, CTSA, CTSB, CTSC, CTSD, CTSF, CTSH, CTSK, CTSL, CTSO, CTSS, CTSV, CTSZ, CTTN, CTTNBP2, CTTNBP2NL, CTU1, CTU2, CTXN1, CTXN2, CTXND1, CUEDC1,
CUEDC2, CUL1, CUL2, CUL3, CUL4A, CUL4B, CUL5, CUL7, CUL9, CUTA, CUTC, CUX1, CUX2, CWC15, CWC22, CWC25, CWC27, CWF19L1, CWF19L2, CX3CL1, CXADR, CXCL1, CXCL12, CXCL16, CXCL17,
CXCL2, CXCL3, CXCL5, CXCL6, CXCL8, CXCR2, CXCR4, CXCR5, CXCR6, CXorf38, CXorf58, CXXC1, CXXC4, CXXC5, CYB561, CYB561A3, CYB561D1, CYB561D2, CYB5A, CYB5B, CYB5D1, CYB5D2, CYB5R1, CYB5R3, CYB5R4,
CYB5R5, CYBA, CYBC1, CYBRD1, CYC1, CYCS, CYFIP1, CYFIP2, CYGB, CYLD, CYP11A1, CYP1A1, CYP1B1, CYP20A1, CYP24A1, CYP26A1, CYP26B1, CYP27A1, CYP27B1, CYP27C1, CYP2B6, CYP2E1, CYP2R1, CYP2S1, CYP2U1,
CYP2W1, CYP39A1, CYP3A43, CYP3A5, CYP46A1, CYP4B1, CYP4F11, CYP4F12, CYP4F22, CYP4F3, CYP4F8, CYP4V2, CYP51A1, CYP7B1, CYREN, CYRIA, CYRIB, CYSRT1, CYSTM1, CYTH1, CYTH2, CYTH3, CYTH4, CYTIP, CZIB,
D2HGDH, DAAM1, DAB1, DAB2, DAB2IP, DACH1, DACH2, DACT3, DAD1, DAG1, DAGLA, DAGLB, DALRD3, DAND5, DAO, DAP, DAP3, DAPK1, DAPK2, DAPK3, DAPP1, DARS1, DARS2, DAW1, DAXX,
DAZAP1, DAZAP2, DBF4, DBF4B, DBH, DBI, DBN1, DBNDD1, DBNDD2, DBNL, DBP, DBR1, DBT, DBX1, DCAF1, DCAF10, DCAF11, DCAF12, DCAF13, DCAF15, DCAF16, DCAF17, DCAF4, DCAF5, DCAF6,
DCAF7, DCAF8, DCAKD, DCANP1, DCBLD1, DCBLD2, DCDC2, DCDC2B, DCHS1, DCHS2, DCK, DCLK1, DCLK2, DCLRE1A, DCLRE1B, DCLRE1C, DCN, DCP1A, DCP1B, DCP2, DCPH1, DCPS, DCSTAMP, DCTD, DCTN1,
DCTN2, DCTN3, DCTN4, DCTN5, DCTN6, DCTPP1, DCUN1D1, DCUN1D2, DCUN1D3, DCUN1D4, DCUN1D5, DCXR, DDA1, DDAH1, DDAH2, DDB1, DDB2, DDC, DDHD1, DDHD2, DDI2, DDIAS, DDIT3, DDIT4, DDN,
DDO, DDOST, DDR1, DDR2, DDRGK1, DDX1, DDX10, DDX11, DDX17, DDX18, DDX19A, DDX19B, DDX20, DDX21, DDX23, DDX24, DDX25, DDX27, DDX28, DDX31, DDX39A, DDX39B, DDX3X, DDX3Y, DDX4,
DDX41, DDX42, DDX43, DDX46, DDX47, DDX49, DDX5, DDX50, DDX51, DDX52, DDX54, DDX55, DDX56, DDX59, DDX6, DDX60, DDX60L, DEAF1, DECR1, DECR2, DEDD, DEDD2, DEF6, DEF8, DEFB110,
DEFB118, DEFB119, DEFB121, DEFB124, DEGS1, DEGS2, DEK, DELE1, DEMA1, DENND10, DENND11, DENND1A, DENND1B, DENND1C, DENND2A, DENND2B, DENND2C, DENND2D, DENND3, DENND4A, DENND4B, DENND4C, DENND5A, DENND5B, DENND6A,
DENND6B, DENR, DEPDC1, DEPDC1B, DEPDC4, DEPDC5, DEPDC7, DEPP1, DEPTOR, DERA, DERL1, DERL2, DERL3, DERPC, DESI1, DESI2, DET1, DEXI, DFFA, DFFB, DGAT1, DGAT2, DGCR2, DGCR6L, DGCR8,
DGKA, DGKD, DGKE, DGKG, DGKH, DGKI, DGKK, DGKQ, DGKZ, DGLUCY, DGUOK, DHCR24, DHCR7, DHDDS, DHDH, DHFR, DHFR2, DHH, DHODH, DHPS, DHRS1, DHRS11, DHRS12, DHRS13, DHRS3,
DHRS4, DHRS4L2, DHRS7, DHRS7B, DHRS9, DHRSX, DHTKD1, DHX15, DHX16, DHX29, DHX30, DHX32, DHX33, DHX34, DHX35, DHX36, DHX37, DHX38, DHX40, DHX57, DHX58, DHX8, DHX9, DIABLO, DIAPH1,
DIAPH2, DIAPH3, DICER1, DIDO1, DIMT1, DIO1, DIO2, DIO3, DIP2A, DIP2B, DIP2C, DIPK1A, DIPK1B, DIPK2A, DIPK2B, DIRAS1, DIRAS2, DIRAS3, DIS3, DIS3L, DIS3L2, DISC1, DISP1, DISP2, DISP3,
DIXDC1, DKC1, DKFZp434P228, DKK1, DKK2, DKK3, DKKL1, DLAT, DLC1, DLD, DLEC1, DLEU1, DLEU7, DLG1, DLG2, DLG3, DLG4, DLG5, DLGAP1, DLGAP3, DLGAP4, DLGAP5, DLK2, DLL1, DLL3,
DLL4, DLST, DLX1, DLX2, DLX3, DLX4, DLX5, DLX6, DMAC2, DMAC2L, DMAP1, DMC1, DMD, DMGDH, DMKN, DMPK, DMRT2, DMRT3, DMRTA1, DMRTA2, DMRTC2, DMTF1, DMTN, DMWD, DMXL1,
DMXL2, DNA2, DNAAF1, DNAAF10, DNAAF11, DNAAF19, DNAAF2, DNAAF3, DNAAF4, DNAAF5, DNAAF6, DNAAF8, DNAAF9, DNAH1, DNAH10, DNAH11, DNAH12, DNAH14, DNAH2, DNAH3, DNAH6, DNAH7, DNAH9, DNAI1, DNAI2,
DNAI3, DNAI4, DNAI7, DNAJA1, DNAJA2, DNAJA3, DNAJA4, DNAJB1, DNAJB11, DNAJB12, DNAJB13, DNAJB14, DNAJB2, DNAJB4, DNAJB5, DNAJB6, DNAJB8, DNAJB9, DNAJC1, DNAJC10, DNAJC11, DNAJC12, DNAJC13, DNAJC14, DNAJC15,
DNAJC16, DNAJC17, DNAJC18, DNAJC19, DNAJC2, DNAJC21, DNAJC22, DNAJC24, DNAJC25, DNAJC25-GNG10, DNAJC27, DNAJC28, DNAJC3, DNAJC30, DNAJC4, DNAJC5, DNAJC5B, DNAJC6, DNAJC7, DNAJC8, DNAJC9, DNAL1, DNAL4, DNALI1, DNASE1,
DNASE1L1, DNASE1L2, DNASE1L3, DNASE2, DNER, DNHD1, DNLZ, DNM1, DNM1L, DNM2, DNM3, DNMBP, DNMT1, DNMT3A, DNMT3B, DNPEP, DNPH1, DNTT, DNTTIP1, DNTTIP2, DOC2A, DOCK1, DOCK10, DOCK11, DOCK2,
DOCK3, DOCK4, DOCK5, DOCK6, DOCK7, DOCK8, DOCK9, DOHH, DOK1, DOK2, DOK4, DOK5, DOK6, DOK7, DOLK, DOLPP1, DONSON, DOP1A, DOP1B, DORIP1, DOT1L, DPAGT1, DPCD, DPEP1, DPEP2,
DPEP3, DPF1, DPF2, DPF3, DPH1, DPH2, DPH3, DPH5, DPH6, DPH7, DPM1, DPM2, DPM3, DPP3, DPP4, DPP7, DPP8, DPP9, DPPA4, DPY19L1, DPY19L2, DPY19L3, DPY19L4, DPY30, DPYD,
DPYSL2, DPYSL3, DPYSL4, DPYSL5, DQX1, DR1, DRAM1, DRAM2, DRAP1, DRAXIN, DRC1, DRC10, DRC11, DRC12, DRC2, DRC3, DRC4, DRC5, DRC7, DRC8, DRC9, DRD1, DRD3, DRG1, DRG2,
DRGX, DROSHA, DSC2, DSC3, DSCAM, DSCAML1, DSCC1, DSCR4, DSCR8, DSE, DSEL, DSG2, DSN1, DSP, DST, DSTN, DSTYK, DTD1, DTD2, DTL, DTNA, DTNB, DTNBP1, DTWD1, DTWD2,
DTX1, DTX2, DTX3, DTX3L, DTX4, DTYMK, DUOX1, DUS1L, DUS2, DUS3L, DUS4L, DUSP1, DUSP10, DUSP11, DUSP12, DUSP13B, DUSP14, DUSP15, DUSP16, DUSP18, DUSP19, DUSP2, DUSP22, DUSP23, DUSP28,
DUSP3, DUSP4, DUSP5, DUSP6, DUSP7, DUSP8, DUSP9, DUT, DUXA, DVL1, DVL2, DVL3, DXO, DYDC1, DYDC2, DYM, DYNC1H1, DYNC1I1, DYNC1I2, DYNC1LI1, DYNC1LI2, DYNC2H1, DYNC2I1, DYNC2I2, DYNC2LI1,
DYNLL1, DYNLL2, DYNLRB1, DYNLRB2, DYNLT1, DYNLT2, DYNLT2B, DYNLT3, DYNLT4, DYNLT5, DYRK1A, DYRK1B, DYRK2, DYRK3, DYRK4, DYSF, DZANK1, DZIP1, DZIP1L, DZIP3, E2F1, E2F2, E2F3, E2F4, E2F5,
E2F6, E2F7, E2F8, E4F1, EAF1, EAF2, EAPP, EARS2, EBAG9, EBF1, EBF2, EBF3, EBF4, EBI3, EBNA1BP2, EBP, EBPL, ECD, ECE1, ECE2, ECEL1, ECH1, ECHDC1, ECHDC2, ECHDC3,
ECHS1, ECI1, ECI2, ECM1, ECPAS, ECSCR, ECSIT, ECT2, ECT2L, EDA, EDA2R, EDARADD, EDC3, EDC4, EDDM13, EDEM1, EDEM2, EDEM3, EDF1, EDIL3, EDN1, EDN2, EDN3, EDNRA, EDNRB,
EDRF1, EEA1, EED, EEF1A1, EEF1A2, EEF1AKMT1, EEF1AKMT2, EEF1AKMT3, EEF1AKMT4, EEF1AKMT4-ECE2, EEF1B2, EEF1D, EEF1E1, EEF1E1-BLOC1S5, EEF1G, EEF2, EEF2K, EEF2KMT, EEFSEC, EEIG1, EEIG2, EEPD1, EFCAB10, EFCAB11, EFCAB12,
EFCAB13, EFCAB14, EFCAB5, EFCAB6, EFCAB7, EFCC1, EFEMP1, EFEMP2, EFHB, EFHC1, EFHC2, EFHD1, EFHD2, EFL1, EFNA1, EFNA2, EFNA3, EFNA4, EFNA5, EFNB1, EFNB2, EFNB3, EFR3A, EFR3B, EFS,
EFTUD2, EGF, EGFL7, EGFL8, EGFLAM, EGFR, EGLN1, EGLN2, EGLN3, EGR1, EGR2, EGR3, EGR4, EHBP1, EHBP1L1, EHD1, EHD2, EHD3, EHD4, EHHADH, EHMT1, EHMT2, EI24, EID1, EID2,
EID2B, EID3, EIF1, EIF1AD, EIF1AX, EIF1AY, EIF1B, EIF2A, EIF2AK1, EIF2AK2, EIF2AK3, EIF2AK4, EIF2B1, EIF2B2, EIF2B3, EIF2B4, EIF2B5, EIF2D, EIF2S1, EIF2S2, EIF2S3, EIF3A, EIF3B, EIF3D, EIF3E,
EIF3F, EIF3G, EIF3H, EIF3I, EIF3J, EIF3K, EIF3L, EIF3M, EIF4A1, EIF4A2, EIF4A3, EIF4B, EIF4E, EIF4E1B, EIF4E2, EIF4E3, EIF4EBP1, EIF4EBP2, EIF4EBP3, EIF4ENIF1, EIF4G1, EIF4G2, EIF4G3, EIF4H, EIF5,
EIF5A, EIF5A2, EIF5B, EIF6, EIPR1, ELAC1, ELAC2, ELANE, ELAPOR1, ELAPOR2, ELAVL1, ELAVL2, ELAVL3, ELAVL4, ELF1, ELF2, ELF3, ELF4, ELFN2, ELK1, ELK3, ELK4, ELL, ELL2, ELL3,
ELMO1, ELMO2, ELMO3, ELMOD1, ELMOD2, ELMOD3, ELN, ELOA, ELOB, ELOC, ELOF1, ELOVL1, ELOVL2, ELOVL3, ELOVL4, ELOVL5, ELOVL6, ELOVL7, ELP1, ELP2, ELP3, ELP4, ELP5, ELP6, EMC1,
EMC10, EMC2, EMC3, EMC4, EMC6, EMC7, EMC8, EMC9, EMCN, EMD, EME1, EME2, EMG1, EMID1, EMILIN1, EMILIN2, EML1, EML2, EML3, EML4, EML5, EML6, EMP1, EMP2, EMP3,
EMSY, EMX1, EN1, EN2, ENAH, ENC1, ENDOD1, ENDOG, ENDOV, ENG, ENGASE, ENHO, ENKD1, ENKUR, ENO1, ENO2, ENO3, ENO4, ENOPH1, ENOSF1, ENOX1, ENOX2, ENPP1, ENPP2, ENPP3,
ENPP4, ENPP5, ENSA, ENTPD1, ENTPD2, ENTPD3, ENTPD4, ENTPD5, ENTPD6, ENTPD7, ENTPD8, ENTR1, ENTREP1, ENTREP2, ENTREP3, ENY2, EOGT, EOLA1, EOLA2, EP300, EP400, EP400P1, EPAS1, EPB41, EPB41L1,
EPB41L2, EPB41L3, EPB41L4A, EPB41L4B, EPB41L5, EPC1, EPC2, EPCAM, EPDR1, EPG5, EPHA1, EPHA10, EPHA2, EPHA3, EPHA4, EPHA5, EPHA6, EPHA7, EPHA8, EPHB1, EPHB2, EPHB3, EPHB4, EPHB6, EPHX1,
EPHX2, EPHX3, EPM2A, EPM2AIP1, EPN1, EPN2, EPN3, EPO, EPOP, EPOR, EPPK1, EPRS1, EPS15, EPS15L1, EPS8, EPS8L1, EPS8L2, EPS8L3, ERAL1, ERAP1, ERAP2, ERBB2, ERBB3, ERBB4, ERBIN,
ERC1, ERC2, ERCC1, ERCC2, ERCC3, ERCC4, ERCC5, ERCC6, ERCC6L, ERCC6L2, ERCC8, EREG, ERF, ERFE, ERFL, ERG, ERG28, ERGIC1, ERGIC2, ERGIC3, ERH, ERI1, ERI2, ERI3, ERICH1,
ERICH3, ERICH6, ERICH6B, ERLEC1, ERLIN1, ERLIN2, ERLN, ERMAP, ERMARD, ERMP1, ERN1, ERN2, ERO1A, ERO1B, ERP27, ERP29, ERP44, ERRFI1, ERV3-1, ERVFRD-1, ERVK3-1, ERVW-1, ESAM, ESCO1, ESCO2,
ESD, ESF1, ESM1, ESPL1, ESPN, ESPNL, ESR1, ESR2, ESRP1, ESRP2, ESRRA, ESRRB, ESS2, ESYT1, ESYT2, ESYT3, ETAA1, ETF1, ETFA, ETFB, ETFBKMT, ETFDH, ETFRF1, ETHE1, ETNK1,
ETNK2, ETNPPL, ETS1, ETS2, ETV1, ETV2, ETV3, ETV4, ETV5, ETV6, ETV7, EVA1A, EVA1B, EVA1C, EVC, EVC2, EVI2A, EVI5, EVI5L, EVL, EVPL, EVPLL, EVX1, EWSR1, EXD1,
EXD2, EXD3, EXO1, EXO5, EXOC1, EXOC1L, EXOC2, EXOC3, EXOC3L1, EXOC3L2, EXOC3L4, EXOC4, EXOC5, EXOC6, EXOC6B, EXOC7, EXOC8, EXOG, EXOSC1, EXOSC10, EXOSC2, EXOSC3, EXOSC4, EXOSC5, EXOSC6,
EXOSC7, EXOSC8, EXOSC9, EXPH5, EXT1, EXT2, EXTL1, EXTL2, EXTL3, EYA1, EYA2, EYA3, EYA4, EYS, EZH1, EZH2, EZR, F10, F11R, F12, F13B, F2, F2R, F2RL1, F2RL2,
F2RL3, F3, F5, F7, F8, FA2H, FAABTP, FAAH, FAAH2, FAAP100, FAAP20, FAAP24, FABP1, FABP3, FABP5, FABP6, FADD, FADS1, FADS2, FADS3, FAF1, FAF2, FAH, FAHD1, FAHD2A,
FAHD2B, FAIM, FAIM2, FAM107A, FAM107B, FAM110A, FAM110B, FAM110C, FAM110D, FAM111A, FAM111B, FAM114A1, FAM114A2, FAM117A, FAM117B, FAM120A, FAM120A2P, FAM120AOS, FAM120B, FAM120C, FAM124A, FAM124B, FAM131A, FAM131B, FAM131C,
FAM133A, FAM133B, FAM135A, FAM135B, FAM13A, FAM13B, FAM13C, FAM149A, FAM149B1, FAM151B, FAM156A, FAM161A, FAM161B, FAM162A, FAM163B, FAM167A, FAM168A, FAM168B, FAM169A, FAM171A1, FAM171A2, FAM171B, FAM174A, FAM174B, FAM174C,
FAM177A1, FAM177B, FAM178B, FAM181A, FAM181B, FAM184A, FAM185A, FAM186B, FAM187A, FAM187B, FAM193A, FAM193B, FAM194C, FAM199X, FAM204A, FAM209A, FAM209B, FAM20A, FAM20B, FAM20C, FAM216A, FAM217B, FAM218A, FAM219A, FAM219B,
FAM220A, FAM221A, FAM221B, FAM222A, FAM222B, FAM227A, FAM227B, FAM228B, FAM229A, FAM229B, FAM234A, FAM234B, FAM237A, FAM240C, FAM241A, FAM241B, FAM24A, FAM24B, FAM32A, FAM3A, FAM3B, FAM3C, FAM3D, FAM43A, FAM43B,
FAM47E, FAM50A, FAM50B, FAM53A, FAM53B, FAM53C, FAM76A, FAM76B, FAM78A, FAM78B, FAM81A, FAM86B1, FAM86B2, FAM86C1P, FAM89A, FAM89B, FAM8A1, FAM91A1, FAM9B, FAN1, FANCA, FANCB, FANCC, FANCD2, FANCD2OS,
FANCE, FANCG, FANCI, FANCL, FANCM, FANK1, FAP, FAR1, FAR2, FARP1, FARP2, FARS2, FARSA, FARSB, FAS, FASN, FASTK, FASTKD1, FASTKD2, FASTKD3, FASTKD4, FASTKD5, FAT1, FAT4, FATE1,
FAU, FAXC, FAXDC2, FBF1, FBH1, FBL, FBLIM1, FBLL1, FBLN1, FBLN2, FBLN5, FBLN7, FBN1, FBN2, FBN3, FBRS, FBRSL1, FBXL12, FBXL13, FBXL14, FBXL15, FBXL16, FBXL17, FBXL18, FBXL19,
FBXL2, FBXL20, FBXL3, FBXL4, FBXL5, FBXL6, FBXL7, FBXL8, FBXL9P, FBXO10, FBXO11, FBXO15, FBXO16, FBXO17, FBXO2, FBXO21, FBXO22, FBXO24, FBXO25, FBXO27, FBXO28, FBXO3, FBXO30, FBXO31, FBXO32,
FBXO33, FBXO34, FBXO36, FBXO38, FBXO39, FBXO4, FBXO41, FBXO42, FBXO43, FBXO44, FBXO45, FBXO46, FBXO47, FBXO48, FBXO5, FBXO6, FBXO7, FBXO8, FBXO9, FBXW11, FBXW2, FBXW4, FBXW5, FBXW7, FBXW8,
FBXW9, FCER1G, FCER2, FCF1, FCGR2A, FCGRT, FCHO1, FCHO2, FCHSD1, FCHSD2, FCN2, FCRL2, FCRL3, FCRL5, FCRL6, FCRLB, FCSK, FDFT1, FDPS, FDX1, FDX2, FDXACB1, FDXR, FECH, FEM1A,
FEM1B, FEM1C, FEN1, FER, FER1L5, FERD3L, FERMT1, FERMT2, FERMT3, FERRY3, FES, FEV, FEZ1, FEZ2, FEZF1, FFAR4, FGA, FGB, FGD1, FGD3, FGD4, FGD6, FGF1, FGF10, FGF11,
FGF12, FGF13, FGF14, FGF16, FGF18, FGF19, FGF2, FGF20, FGF22, FGF5, FGF8, FGF9, FGFBP1, FGFBP3, FGFR1, FGFR1OP2, FGFR2, FGFR3, FGFR4, FGFRL1, FGG, FGGY, FGL1, FH, FHAD1,
FHDC1, FHIP1A, FHIP1B, FHIP2A, FHIP2B, FHIT, FHL1, FHL2, FHL3, FHOD1, FHOD3, FIBCD1, FIBP, FICD, FIG4, FIGN, FIGNL1, FIGNL2, FILIP1, FILIP1L, FIMP1, FIP1L1, FIRRM, FIS1, FITM1,
FITM2, FIZ1, FJX1, FKBP10, FKBP11, FKBP14, FKBP15, FKBP1A, FKBP1B, FKBP2, FKBP3, FKBP4, FKBP5, FKBP7, FKBP8, FKBP9, FKBPL, FKRP, FKTN, FLAD1, FLCN, FLI1, FLII, FLNA, FLNB,
FLNC, FLOT1, FLOT2, FLRT2, FLRT3, FLT1, FLT3, FLT3LG, FLVCR1, FLVCR2, FLYWCH1, FLYWCH2, FMC1, FMN1, FMNL1, FMNL2, FMNL3, FMO1, FMO4, FMO5, FMR1, FN1, FN3K, FN3KRP, FNBP1,
FNBP1L, FNBP4, FNDC1, FNDC10, FNDC11, FNDC3A, FNDC3B, FNDC4, FNDC5, FNDC7, FNDC8, FNIP1, FNIP2, FNTA, FNTB, FOCAD, FOLH1, FOLR1, FOLR3, FOS, FOSB, FOSL1, FOSL2, FOXA1, FOXA2,
FOXA3, FOXB1, FOXB2, FOXC1, FOXC2, FOXD1, FOXD3, FOXD4L4, FOXF2, FOXH1, FOXI2, FOXI3, FOXJ1, FOXJ2, FOXJ3, FOXK1, FOXK2, FOXL1, FOXL2, FOXL2NB, FOXL3, FOXM1, FOXN2, FOXN3, FOXN4,
FOXO1, FOXO3, FOXO4, FOXO6, FOXP1, FOXP2, FOXP4, FOXQ1, FOXRED1, FOXRED2, FOXS1, FPGS, FPGT, FPR1, FRA10AC1, FRAS1, FRAT1, FRAT2, FREM2, FREM3, FREY1, FRG1, FRK, FRMD3, FRMD4A,
FRMD4B, FRMD5, FRMD6, FRMD8, FRMPD1, FRMPD3, FRMPD4, FRRS1, FRS2, FRS3, FRY, FRYL, FRZB, FSAF1, FSCN1, FSCN2, FSD1, FSD1L, FSHR, FSIP1, FSIP2, FST, FSTL1, FSTL3, FSTL4,
FSTL5, FTCD, FTCDNL1, FTH1, FTL, FTO, FTSJ1, FTSJ3, FUBP1, FUBP3, FUCA1, FUCA2, FUNDC1, FUNDC2, FUOM, FURIN, FUS, FUT2, FUT4, FUT5, FUT6, FUT7, FUT8, FUT9, FUZ,
FXN, FXR1, FXR2, FXYD2, FXYD3, FXYD4, FXYD5, FXYD6, FXYD7, FYB2, FYCO1, FYN, FYRD1, FYTTD1, FZD1, FZD10, FZD2, FZD3, FZD4, FZD5, FZD6, FZD7, FZD8, FZD9, FZR1,
G0S2, G2E3, G3BP1, G3BP2, G6PC1, G6PC3, G6PD, GAA, GAB1, GAB2, GAB3, GABARAP, GABARAPL1, GABARAPL2, GABBR1, GABBR2, GABPA, GABPB1, GABPB2, GABRA1, GABRA3, GABRA5, GABRB1, GABRB3, GABRD,
GABRE, GABRG1, GABRG3, GABRP, GAD1, GAD2, GADD45A, GADD45B, GADD45G, GADD45GIP1, GADL1, GAK, GAL, GAL3ST1, GAL3ST2, GAL3ST4, GALC, GALE, GALK1, GALK2, GALM, GALNS, GALNT1, GALNT10, GALNT11,
GALNT12, GALNT13, GALNT14, GALNT15, GALNT16, GALNT17, GALNT18, GALNT2, GALNT3, GALNT4, GALNT5, GALNT6, GALNT7, GALNT9, GALNTL6, GALR1, GALR2, GALR3, GALT, GAMT, GAN, GANAB, GANC, GAP43, GAPDH,
GAPDHS, GAPVD1, GAR1, GAREM1, GAREM2, GARIN2, GARIN5A, GARIN5B, GARNL3, GARRE1, GARS1, GART, GAS1, GAS2, GAS2L1, GAS2L3, GAS6, GAS7, GASK1A, GASK1B, GATA1, GATA2, GATA3, GATA4, GATA5,
GATA6, GATAD1, GATAD2A, GATAD2B, GATB, GATC, GATD1, GATM, GBA1, GBA2, GBE1, GBF1, GBGT1, GBP1, GBP2, GBP5, GBX1, GBX2, GCA, GCAT, GCC1, GCC2, GCDH, GCFC2, GCGR,
GCH1, GCHFR, GCKR, GCLC, GCLM, GCM2, GCN1, GCNT1, GCNT2, GCNT3, GCNT4, GCNT7, GCSAML, GCSH, GDA, GDAP1, GDAP1L1, GDAP2, GDE1, GDF1, GDF10, GDF11, GDF15, GDF5, GDF5-AS1,
GDF6, GDF7, GDF9, GDI1, GDI2, GDNF, GDPD1, GDPD2, GDPD3, GDPD4, GDPD5, GDPGP1, GEM, GEMIN2, GEMIN4, GEMIN5, GEMIN6, GEMIN7, GEMIN8, GEN1, GET1, GET3, GET4, GFAP, GFER,
GFI1, GFI1B, GFM1, GFM2, GFOD1, GFOD2, GFPT1, GFPT2, GFRA1, GFRA2, GFRA3, GFRA4, GFUS, GFY, GGA1, GGA2, GGA3, GGACT, GGCT, GGCX, GGH, GGN, GGNBP2, GGPS1, GGT1,
GGT7, GH1, GHDC, GHITM, GHR, GHRH, GHRHR, GHRL, GHSR, GID4, GID8, GIGYF1, GIGYF2, GIMAP1, GIMAP1-GIMAP5, GIMAP4, GIMAP5, GIMAP8, GIMD1, GIN1, GINM1, GINS1, GINS2, GINS3, GINS4,
GIPC1, GIPC2, GIPC3, GIPR, GIT1, GIT2, GJA1, GJA3, GJB1, GJB2, GJB3, GJB6, GJC1, GJC2, GJC3, GJD2, GJD3, GK, GK5, GKAP1, GLA, GLB1, GLB1L, GLB1L2, GLB1L3,
GLCCI1, GLCE, GLDC, GLDN, GLE1, GLG1, GLI1, GLI2, GLI3, GLI4, GLIPR1, GLIPR1L1, GLIPR1L2, GLIPR2, GLIS1, GLIS2, GLIS3, GLMN, GLMP, GLO1, GLOD4, GLOD5, GLP1R, GLRA1, GLRA2,
GLRA3, GLRB, GLRX, GLRX2, GLRX3, GLRX5, GLS, GLS2, GLT8D1, GLT8D2, GLTP, GLTPD2, GLUD1, GLUL, GLYATL1, GLYATL2, GLYCTK, GLYR1, GM2A, GMCL1, GMDS, GMEB1, GMEB2, GMFB, GMFG,
GMIP, GMNC, GMNN, GMPPA, GMPPB, GMPR, GMPR2, GMPS, GNA11, GNA12, GNA13, GNA14, GNAI1, GNAI2, GNAI3, GNAL, GNAO1, GNAQ, GNAS, GNAT1, GNAT2, GNAZ, GNB1, GNB1L, GNB2,
GNB3, GNB4, GNB5, GNE, GNG10, GNG11, GNG12, GNG13, GNG2, GNG3, GNG4, GNG5, GNG7, GNG8, GNGT2, GNL1, GNL2, GNL3, GNL3L, GNLY, GNMT, GNPAT, GNPDA1, GNPDA2, GNPNAT1,
GNPTAB, GNPTG, GNRH2, GNS, GOLGA1, GOLGA2, GOLGA3, GOLGA4, GOLGA5, GOLGA7, GOLGA7B, GOLGA8A, GOLGA8B, GOLGB1, GOLIM4, GOLM1, GOLM2, GOLPH3, GOLPH3L, GOLT1A, GOLT1B, GON4L, GON7, GOPC, GORAB,
GORASP1, GORASP2, GOSR1, GOSR2, GOT1, GOT1L1, GOT2, GP1BA, GP1BB, GP2, GP5, GP6, GPA33, GPAA1, GPALPP1, GPAM, GPANK1, GPAT3, GPAT4, GPATCH1, GPATCH11, GPATCH2, GPATCH2L, GPATCH3, GPATCH4,
GPATCH8, GPBAR1, GPBP1, GPBP1L1, GPC1, GPC2, GPC3, GPC4, GPC5, GPC6, GPCPD1, GPD1, GPD1L, GPD2, GPER1, GPHA2, GPHN, GPHRA, GPHRB, GPI, GPKOW, GPLD1, GPM6A, GPM6B, GPN1,
GPN2, GPN3, GPNMB, GPR101, GPR107, GPR108, GPR135, GPR137, GPR137B, GPR137C, GPR143, GPR146, GPR148, GPR150, GPR153, GPR155, GPR156, GPR157, GPR158, GPR15LG, GPR160, GPR161, GPR162, GPR17, GPR173,
GPR176, GPR180, GPR19, GPR20, GPR21, GPR26, GPR27, GPR3, GPR35, GPR37, GPR37L1, GPR39, GPR4, GPR42, GPR45, GPR6, GPR61, GPR63, GPR68, GPR75, GPR78, GPR83, GPR85, GPR87, GPRASP1,
GPRASP2, GPRASP3, GPRC5A, GPRC5B, GPRC5C, GPRIN1, GPRIN2, GPRIN3, GPS1, GPS2, GPSM1, GPSM2, GPSM3, GPT, GPT2, GPX1, GPX2, GPX3, GPX4, GPX8, GRAMD1A, GRAMD1B, GRAMD1C, GRAMD2A, GRAMD2B,
GRAMD4, GRAP2, GRB10, GRB14, GRB2, GRB7, GREB1, GREB1L, GREM1, GREM2, GRHL1, GRHL2, GRHL3, GRHPR, GRIA2, GRIA4, GRID1, GRID2, GRIFIN, GRIK2, GRIK3, GRIK4, GRIK5, GRIN1, GRIN2A,
GRIN2B, GRIN2C, GRIN2D, GRIN3B, GRINA, GRIP1, GRIPAP1, GRK1, GRK2, GRK3, GRK4, GRK5, GRK6, GRM1, GRM2, GRM3, GRM5, GRM7, GRM8, GRN, GRPEL1, GRPEL2, GRPR, GRSF1, GRTP1,
GRWD1, GRXCR2, GSAP, GSDMA, GSDMB, GSDMD, GSDME, GSE1, GSK3A, GSK3B, GSKIP, GSN, GSPT1, GSPT2, GSR, GSS, GSTA3, GSTA4, GSTCD, GSTK1, GSTM2, GSTM3, GSTM4, GSTO1, GSTO2,
GSTP1, GSTZ1, GSX1, GTF2A1, GTF2A2, GTF2B, GTF2E1, GTF2E2, GTF2F1, GTF2F2, GTF2H1, GTF2H2C, GTF2H3, GTF2H4, GTF2H5, GTF2I, GTF2IRD1, GTF2IRD2, GTF3A, GTF3C1, GTF3C2, GTF3C3, GTF3C4, GTF3C5, GTF3C6,
GTPBP1, GTPBP10, GTPBP2, GTPBP3, GTPBP4, GTPBP6, GTPBP8, GTSE1, GTSF1, GTSF1L, GUCA2A, GUCA2B, GUCD1, GUCY1A2, GUCY1B1, GUF1, GUK1, GULP1, GUSB, GVQW3, GXYLT1, GXYLT2, GYG1, GYG2, GYPC,
GYS1, GZF1, H1-0, H1-1, H1-10, H1-2, H1-3, H1-4, H1-5, H2AC11, H2AC12, H2AC14, H2AC18, H2AC20, H2AC21, H2AC25, H2AC4, H2AC6, H2AC7, H2AJ, H2AX, H2AZ1, H2AZ2, H2BC1, H2BC11,
H2BC12, H2BC13, H2BC14, H2BC15, H2BC17, H2BC18, H2BC21, H2BC26, H2BC3, H2BC4, H2BC5, H2BC9, H3-3A, H3-7, H3C1, H3C15, H4C1, H6PD, HAAO, HABP2, HABP4, HACD1, HACD2, HACD3, HACE1,
HACL1, HACL2, HADH, HADHA, HADHB, HAGH, HAGHL, HAL, HAMP, HAND1, HAND2, HAP1, HAPLN1, HAPLN2, HAPLN3, HAPLN4, HAPSTR1, HARBI1, HARS1, HARS2, HAS2, HAS3, HASPIN, HAT1, HAUS1,
HAUS2, HAUS3, HAUS4, HAUS5, HAUS6, HAUS7, HAUS8, HAVCR1, HAVCR2, HAX1, HBA1, HBD, HBE1, HBEGF, HBG2, HBM, HBP1, HBQ1, HBS1L, HBZ, HCAR1, HCCS, HCFC1, HCFC1R1, HCFC2,
HCK, HCN1, HCN2, HCN3, HCN4, HCRTR1, HCRTR2, HCST, HDAC1, HDAC10, HDAC11, HDAC2, HDAC3, HDAC4, HDAC5, HDAC6, HDAC7, HDAC8, HDAC9, HDDC2, HDDC3, HDGF, HDGFL1, HDGFL2, HDGFL3,
HDHD2, HDHD3, HDHD5, HDIP1, HDLBP, HDX, HEATR1, HEATR3, HEATR4, HEATR5A, HEATR5B, HEATR6, HEBP1, HEBP2, HECA, HECTD1, HECTD2, HECTD3, HECTD4, HECW1, HECW2, HEG1, HELB, HELLS, HELQ,
HELT, HELZ, HELZ2, HEMK1, HEMK2, HENMT1, HEPH, HERC1, HERC3, HERC4, HERC5, HERC6, HERPUD1, HERPUD2, HES1, HES2, HES3, HES4, HES6, HES7, HESX1, HEXA, HEXB, HEXD, HEXIM1,
HEXIM2, HEY1, HEY2, HEYL, HFE, HFM1, HGD, HGFAC, HGH1, HGS, HGSNAT, HHAT, HHATL, HHEX, HHIP, HHLA2, HIBADH, HIBCH, HIC1, HID1, HIF1A, HIF1AN, HIF3A, HIGD1A, HIGD1B,
HIGD2A, HIGD2B, HIKESHI, HILPDA, HINFP, HINT1, HINT2, HINT3, HIP1, HIP1R, HIPK1, HIPK2, HIPK3, HIRA, HIRIP3, HIVEP1, HIVEP2, HIVEP3, HJURP, HJV, HK1, HK2, HK3, HLA-A, HLA-B,
HLA-C, HLA-DMA, HLA-DOA, HLA-DPA1, HLA-DPB1, HLA-F, HLCS, HLF, HLTF, HLX, HM13, HMBOX1, HMBS, HMCES, HMCN1, HMCN2, HMG20A, HMG20B, HMGA1, HMGA2, HMGB1, HMGB2, HMGB3, HMGCL, HMGCLL1,
HMGCR, HMGCS1, HMGN1, HMGN2, HMGN3, HMGN4, HMGN5, HMGXB3, HMGXB4, HMMR, HMOX1, HMOX2, HMSD, HMX2, HMX3, HNF1A, HNF1B, HNF4A, HNF4G, HNMT, HNRNPA0, HNRNPA1, HNRNPA2B1, HNRNPA3, HNRNPAB,
HNRNPC, HNRNPD, HNRNPDL, HNRNPF, HNRNPH1, HNRNPH2, HNRNPH3, HNRNPK, HNRNPL, HNRNPLL, HNRNPM, HNRNPR, HNRNPU, HNRNPUL1, HNRNPUL2, HNRNPUL2-BSCL2, HOATZ, HOGA1, HOMER1, HOMER2, HOMER3, HOMEZ, HOOK1, HOOK2, HOOK3,
HOPX, HOXA1, HOXA10, HOXA13, HOXA2, HOXA3, HOXA4, HOXA5, HOXA6, HOXA7, HOXA9, HOXB1, HOXB13, HOXB2, HOXB3, HOXB4, HOXB5, HOXB6, HOXB7, HOXB8, HOXB9, HOXC10, HOXC11, HOXC13, HOXC4,
HOXC5, HOXC6, HOXC8, HOXC9, HOXD1, HOXD10, HOXD11, HOXD12, HOXD3, HOXD8, HOXD9, HP1BP3, HPCA, HPCAL1, HPCAL4, HPDL, HPF1, HPGD, HPN, HPR, HPRT1, HPS1, HPS3, HPS4, HPS5,
HPS6, HPSE, HPSE2, HPX, HR, HRAS, HRC, HRCT1, HRH1, HRH2, HRH3, HRK, HROB, HS1BP3, HS2ST1, HS3ST1, HS3ST2, HS3ST3A1, HS3ST3B1, HS3ST4, HS3ST5, HS6ST1, HS6ST2, HS6ST3, HSBP1,
HSBP1L1, HSCB, HSD11B1L, HSD11B2, HSD17B1, HSD17B10, HSD17B11, HSD17B12, HSD17B14, HSD17B2, HSD17B3, HSD17B4, HSD17B6, HSD17B7, HSD17B8, HSD3B7, HSDL1, HSDL2, HSF1, HSF2, HSF2BP, HSF4, HSF5, HSH2D, HSP90AA1,
HSP90AB1, HSP90B1, HSPA12A, HSPA12B, HSPA13, HSPA14, HSPA1A, HSPA1B, HSPA1L, HSPA2, HSPA4, HSPA4L, HSPA5, HSPA6, HSPA8, HSPA9, HSPB1, HSPB3, HSPB6, HSPB7, HSPB8, HSPB9, HSPBAP1, HSPBP1, HSPD1,
HSPE1, HSPE1-MOB4, HSPG2, HSPH1, HTATIP2, HTATSF1, HTD2, HTR1A, HTR1B, HTR1D, HTR1E, HTR2B, HTR2C, HTR3A, HTR5A, HTR7, HTRA1, HTRA2, HTT, HUNK, HUS1, HUWE1, HVCN1, HYAL1, HYAL2,
HYAL3, HYCC1, HYCC2, HYDIN, HYI, HYKK, HYLS1, HYOU1, HYPK, IAH1, IARS1, IARS2, IBA57, IBTK, ICA1, ICA1L, ICAM1, ICAM2, ICAM3, ICAM4, ICAM5, ICE1, ICE2, ICMT, ID1,
ID2, ID3, ID4, IDE, IDH1, IDH2, IDH3A, IDH3B, IDH3G, IDI1, IDNK, IDO2, IDS, IDUA, IER2, IER3, IER3IP1, IER5, IER5L, IFFO1, IFFO2, IFI16, IFI27, IFI27L1, IFI27L2,
IFI30, IFI35, IFI6, IFIH1, IFIT1, IFIT2, IFIT3, IFIT5, IFITM1, IFITM10, IFITM2, IFITM3, IFNAR1, IFNAR2, IFNGR1, IFNGR2, IFRD1, IFRD2, IFT122, IFT140, IFT172, IFT20, IFT22, IFT25, IFT27,
IFT38, IFT43, IFT46, IFT52, IFT54, IFT56, IFT57, IFT70A, IFT70B, IFT74, IFT80, IFT81, IFT88, IFTAP, IGBP1, IGDCC3, IGDCC4, IGF1, IGF1R, IGF2BP1, IGF2BP2, IGF2BP3, IGF2R, IGFBP1, IGFBP2,
IGFBP3, IGFBP4, IGFBP5, IGFBP6, IGFBP7, IGFBPL1, IGFL4, IGFLR1, IGHE, IGHMBP2, IGHV3-49, IGIP, IGKV1-37, IGKV6D-41, IGLV1-40, IGLV1-44, IGLV1-47, IGLV1-50, IGLV1-51, IGLV11-55, IGLV3-22, IGLV4-69, IGLV6-57, IGLV7-46, IGLV9-49,
IGSF10, IGSF11, IGSF21, IGSF22, IGSF3, IGSF8, IGSF9, IGSF9B, IHO1, IK, IKBIP, IKBKB, IKBKE, IKBKG, IKZF1, IKZF2, IKZF3, IKZF4, IKZF5, IL10RA, IL10RB, IL11, IL11RA, IL12A, IL12B,
IL12RB1, IL12RB2, IL13RA1, IL15, IL15RA, IL16, IL17B, IL17C, IL17D, IL17RA, IL17RB, IL17RC, IL17RD, IL17RE, IL17REL, IL18, IL18R1, IL1A, IL1R1, IL1RAP, IL1RAPL1, IL1RAPL2, IL2, IL20, IL20RA,
IL20RB, IL21R, IL23A, IL23R, IL24, IL27RA, IL2RB, IL2RG, IL31RA, IL32, IL34, IL3RA, IL40, IL4I1, IL4R, IL5, IL5RA, IL6, IL6R, IL6ST, IL7, IL7R, ILDR1, ILDR2, ILF2,
ILF3, ILK, ILKAP, ILRUN, IMMP1L, IMMP2L, IMMT, IMP3, IMP4, IMPA1, IMPA2, IMPACT, IMPDH1, IMPDH2, IMPG1, INA, INAFM1, INAFM2, INAVA, INCA1, INCENP, INF2, ING1, ING2, ING3,
ING4, ING5, INHA, INHBA, INHBB, INHBE, INIP, INKA1, INKA2, INMT, INMT-MINDY4, INO80, INO80B, INO80B-WBP1, INO80C, INO80D, INO80E, INPP1, INPP4A, INPP4B, INPP5A, INPP5B, INPP5D, INPP5E, INPP5F,
INPP5K, INPPL1, INSIG1, INSIG2, INSL4, INSL6, INSM1, INSM2, INSR, INSRR, INSYN1, INSYN2A, INSYN2B, INTS1, INTS10, INTS11, INTS12, INTS13, INTS14, INTS15, INTS2, INTS3, INTS4, INTS5, INTS6,
INTS6L, INTS7, INTS8, INTS9, INTU, INVS, IP6K1, IP6K2, IP6K3, IPMK, IPO11, IPO13, IPO4, IPO5, IPO7, IPO8, IPO9, IPPK, IQANK1, IQCB1, IQCC, IQCE, IQCH, IQCK, IQCN,
IQGAP1, IQGAP2, IQGAP3, IQSEC1, IQSEC2, IQSEC3, IQUB, IRAK1, IRAK1BP1, IRAK2, IRAK4, IREB2, IRF1, IRF2, IRF2BP1, IRF2BP2, IRF2BPL, IRF3, IRF4, IRF5, IRF6, IRF7, IRF8, IRF9, IRGM

Transcription factor: SIN3A (SIN3 transcription regulator family member A)
